Gene list: abnormal peyer's patch t cell area morphology
Species: Mus musculus (genes given as human orthologs)
Database: Harmonizome dataset MPO Gene-Phenotype Associations
Description: any structural anomaly of the Peyer's patch area normally occupied by T lymphocytes (Mammalian Phenotype Ontology, MP_0002392)
Link: http://www.informatics.jax.org/searches/Phat.cgi?id=MP:0002392
Set type: phenotype
Association: gene-phenotype associations from phenotyping studies of knockout mice
Measurement: association by various assays depending on phenotype

Genes (7):
- TNF (tumor necrosis factor)
- CCR6 (C-C motif chemokine receptor 6)
- BCL3 (BCL3 transcription coactivator)
- STK4 (serine/threonine kinase 4)
- NFKB2 (nuclear factor kappa B subunit 2)
- NFKB1 (nuclear factor kappa B subunit 1)
- CCR7 (C-C motif chemokine receptor 7)
